Villous Atrophy Of Intestine
Homo sapiens, Harmonizome dataset DisGeNET Gene-Disease Associations

Link: https://www.disgenet.org/browser/0/1/0/C0267456
Set type: disease
Association: gene-disease associations curated from genetic association studies
Measurement: genetic association by data aggregation from genome-wide association and other genetic association studies

Genes (19):
- FOXP3 (forkhead box P3)
- STAT1 (signal transducer and activator of transcription 1)
- SKIC3 (SKI3 subunit of superkiller complex)
- SKIC2 (SKI2 subunit of superkiller complex)
- SPINK5 (serine peptidase inhibitor Kazal type 5)
- STX3 (syntaxin 3)
- CIITA (class II major histocompatibility complex transactivator)
- RFX5 (regulatory factor X5)
- MYO5B (myosin VB)
- DGAT1 (diacylglycerol O-acyltransferase 1)
- RFXANK (regulatory factor X associated ankyrin containing protein)
- RFXAP (regulatory factor X associated protein)
- MPI (mannose phosphate isomerase)
- ADAM17 (ADAM metallopeptidase domain 17)
- WNT2B (Wnt family member 2B)
- ALG3 (ALG3 alpha-1,3- mannosyltransferase)
- EPCAM (epithelial cell adhesion molecule)
- PCSK1 (proprotein convertase subtilisin/kexin type 1)
- IL2RA (interleukin 2 receptor subunit alpha)
